Organism: Homo sapiens
Source: miEAA, GO Annotations indirect mature

microRNAs (139):
hsa-miR-4251, hsa-miR-186-5p, hsa-miR-378c, hsa-miR-23b-3p, hsa-miR-4793-3p, hsa-miR-96-5p, hsa-miR-2113, hsa-miR-92a-2-5p, hsa-miR-218-5p, hsa-miR-182-3p, hsa-miR-4279, hsa-miR-766-3p, hsa-miR-192-5p, hsa-miR-6856-5p, hsa-miR-211-3p, hsa-miR-148b-3p, hsa-miR-654-5p, hsa-miR-18a-5p, hsa-miR-1207-5p, hsa-miR-1224-5p, hsa-miR-3916, hsa-miR-4252, hsa-miR-23c, hsa-miR-155-5p, hsa-miR-335-5p,
hsa-miR-4433b-5p, hsa-miR-607, hsa-miR-378b, hsa-miR-592, hsa-miR-4689, hsa-miR-3184-3p, hsa-miR-519b-5p, hsa-miR-92a-3p, hsa-miR-508-5p, hsa-miR-5087, hsa-miR-3150b-3p, hsa-miR-660-3p, hsa-miR-1269b, hsa-miR-494-3p, hsa-miR-378h, hsa-miR-7845-5p, hsa-miR-8055, hsa-miR-6857-3p, hsa-miR-4646-3p, hsa-miR-210-3p, hsa-miR-1301-3p, hsa-miR-1343-3p, hsa-miR-6859-5p, hsa-miR-548s, hsa-miR-541-3p,
hsa-miR-19b-3p, hsa-miR-6879-5p, hsa-miR-4254, hsa-miR-378a-3p, hsa-miR-6849-3p, hsa-miR-518e-5p, hsa-miR-4777-5p, hsa-miR-6769a-5p, hsa-miR-3915, hsa-miR-378d, hsa-miR-519a-5p, hsa-miR-3926, hsa-miR-6735-5p, hsa-miR-523-5p, hsa-miR-520c-5p, hsa-miR-6506-3p, hsa-miR-361-3p, hsa-miR-522-5p, hsa-miR-4797-5p, hsa-miR-4496, hsa-miR-3125, hsa-miR-4670-3p, hsa-miR-6881-3p, hsa-miR-4740-5p, hsa-miR-518f-5p,
hsa-miR-7151-3p, hsa-miR-3690, hsa-miR-324-3p, hsa-miR-6076, hsa-miR-7152-5p, hsa-miR-6758-5p, hsa-miR-769-3p, hsa-miR-5002-5p, hsa-miR-24-3p, hsa-miR-519c-5p, hsa-miR-5707, hsa-miR-520g-5p, hsa-miR-3176, hsa-miR-7843-5p, hsa-miR-378i, hsa-miR-1304-5p, hsa-miR-4763-3p, hsa-miR-596, hsa-miR-6721-5p, hsa-miR-526a-5p, hsa-miR-491-3p, hsa-miR-193b-3p, hsa-miR-1269a, hsa-miR-4515, hsa-miR-5010-3p,
hsa-miR-147b-3p, hsa-miR-4636, hsa-miR-425-5p, hsa-miR-583, hsa-miR-1305, hsa-miR-23a-3p, hsa-miR-202-3p, hsa-miR-4784, hsa-miR-518d-5p, hsa-miR-6858-5p, hsa-miR-6769b-5p, hsa-miR-339-5p, hsa-miR-597-5p, hsa-miR-4632-5p, hsa-miR-222-3p, hsa-miR-544a, hsa-miR-4436b-3p, hsa-miR-378e, hsa-miR-1282, hsa-miR-6823-5p, hsa-miR-1255b-2-3p, hsa-miR-1250-3p, hsa-miR-378f, hsa-miR-1288-3p, hsa-miR-142-3p,
hsa-miR-6512-3p, hsa-miR-130a-5p, hsa-miR-5193, hsa-miR-219a-2-3p, hsa-miR-580-3p, hsa-miR-7703, hsa-miR-6783-3p, hsa-miR-422a, hsa-miR-4261, hsa-miR-6720-5p, hsa-miR-877-3p, hsa-miR-3074-5p, hsa-let-7b-5p, hsa-miR-6797-3p

microRNA set: acetyl-CoA metabolic process (GO:0006084)
